Set: PMC3001886__F5
Species: Homo sapiens
Database: Harmonizome dataset PFOCR Pathway Figure Associations 2024
Description: Coxiella burnetii, the Agent of Q Fever, Replicates within Trophoblasts and Induces a Unique Transcriptional Response (Pathway Figure Optical Character Recognition, )
Study: PMC3001886
Link: https://pfocr.wikipathways.org/figures/PMC3001886__F5.html
Set type: pathway
Association: protein-pathway associations extracted from figures in published literature
Measurement: association by literature curation

Genes (10):
ADM, IL4, IFNG, STAT3, RHD, IL13RA2, APP, TGFB1, IL13, IL6ST
